Organism: Homo sapiens
Source: Enrichr library Rare Diseases GeneRIF Gene Lists
Set type: genes associated with a disease
Resource: https://www.ncbi.nlm.nih.gov/gene/about-generif

Genes (98):
- ACE (angiotensin I converting enzyme)
- ADM (adrenomedullin)
- AGT (angiotensinogen)
- AGTR1 (angiotensin II receptor type 1)
- ASIC1 (acid sensing ion channel subunit 1)
- ASIC2 (acid sensing ion channel subunit 2)
- ASIC3 (acid sensing ion channel subunit 3)
- BDKRB1 (bradykinin receptor B1)
- C1GALT1 (core 1 synthase, glycoprotein-N-acetylgalactosamine 3-beta-galactosyltransferase 1)
- C1GALT1C1 (C1GALT1 specific chaperone 1)
- C4A (complement C4A (Chido/Rodgers blood group))
- C4B (complement C4B (Chido/Rodgers blood group))
- C5AR1 (complement C5a receptor 1)
- CALCA (calcitonin related polypeptide alpha)
- CAT (catalase)
- CCL2 (C-C motif chemokine ligand 2)
- CCL5 (C-C motif chemokine ligand 5)
- CD40LG (CD40 ligand)
- CDH5 (cadherin 5)
- CP (ceruloplasmin)
- CRP (C-reactive protein)
- CSK (C-terminal Src kinase)
- CST3 (cystatin C)
- CTLA4 (cytotoxic T-lymphocyte associated protein 4)
- CX3CL1 (C-X3-C motif chemokine ligand 1)
- CXCL16 (C-X-C motif chemokine ligand 16)
- CXCL8 (C-X-C motif chemokine ligand 8)
- EDN1 (endothelin 1)
- F2 (coagulation factor II, thrombin)
- F5 (coagulation factor V)
- FOXP3 (forkhead box P3)
- GATA3 (GATA binding protein 3)
- HAVCR1 (hepatitis A virus cellular receptor 1)
- HGF (hepatocyte growth factor)
- HLA-A (major histocompatibility complex, class I, A)
- HLA-B (major histocompatibility complex, class I, B)
- HLA-DQA1 (major histocompatibility complex, class II, DQ alpha 1)
- HLA-DRB1 (major histocompatibility complex, class II, DR beta 1)
- HMGB1 (high mobility group box 1)
- HMOX1 (heme oxygenase 1)
- HSPA1A (heat shock protein family A (Hsp70) member 1A)
- ICAM1 (intercellular adhesion molecule 1)
- IFNG (interferon gamma)
- IGF1 (insulin like growth factor 1)
- IGHE (immunoglobulin heavy constant epsilon)
- IL10 (interleukin 10)
- IL13RA2 (interleukin 13 receptor subunit alpha 2)
- IL17A (interleukin 17A)
- IL17F (interleukin 17F)
- IL18 (interleukin 18)
- IL18BP (interleukin 18 binding protein)
- IL1B (interleukin 1 beta)
- IL1R1 (interleukin 1 receptor type 1)
- IL1RN (interleukin 1 receptor antagonist)
- IL33 (interleukin 33)
- IL6 (interleukin 6)
- IL6R (interleukin 6 receptor)
- IL6ST (interleukin 6 cytokine family signal transducer)
- ILK (integrin linked kinase)
- INF2 (inverted formin 2)
- ITGB2 (integrin subunit beta 2)
- KRAS (KRas proto-oncogene, GTPase)
- LAMP2 (lysosome associated membrane protein 2)
- LCN2 (lipocalin 2)
- MBL1P (mannose binding lectin 1, pseudogene)
- MDK (midkine)
- MEFV (MEFV innate immunity regulator, pyrin)
- MET (MET proto-oncogene, receptor tyrosine kinase)
- MIF (macrophage migration inhibitory factor)
- MMP2 (matrix metallopeptidase 2)
- MMP9 (matrix metallopeptidase 9)
- MTHFR (methylenetetrahydrofolate reductase)
- NFKB2 (nuclear factor kappa B subunit 2)
- NOS2 (nitric oxide synthase 2)
- NOS3 (nitric oxide synthase 3)
- NPHS2 (NPHS2 stomatin family member, podocin)
- PAFAH1B1 (platelet activating factor acetylhydrolase 1b regulatory subunit 1)
- PAX2 (paired box 2)
- PON1 (paraoxonase 1)
- PROCR (protein C receptor)
- PTPN22 (protein tyrosine phosphatase non-receptor type 22)
- PTX3 (pentraxin 3)
- S100A8 (S100 calcium binding protein A8)
- S100A9 (S100 calcium binding protein A9)
- SAA1 (serum amyloid A1)
- SCGB1A1 (secretoglobin family 1A member 1)
- SELE (selectin E)
- SELP (selectin P)
- SERPINE1 (serpin family E member 1)
- TBX21 (T-box transcription factor 21)
- TFRC (transferrin receptor)
- TGFB1 (transforming growth factor beta 1)
- TLR2 (toll like receptor 2)
- TLR4 (toll like receptor 4)
- TNF (tumor necrosis factor)
- TNFRSF4 (TNF receptor superfamily member 4)
- TNFSF4 (TNF superfamily member 4)
- VEGFA (vascular endothelial growth factor A)

Gene list: Henoch-Schonlein purpura
